Gene list: Amino acid permease/ SLC12A domain
Species: Homo sapiens
Database: Harmonizome dataset InterPro Predicted Protein Domain Annotations
Link: https://www.ebi.ac.uk/interpro/entry/IPR004841
Set type: protein domain
Association: protein-protein domain associations by sequence similarity to domain signatures
Measurement: association by computational motif search

Genes (9):
- SLC12A1 (solute carrier family 12 member 1)
- SLC12A2 (solute carrier family 12 member 2)
- SLC12A3 (solute carrier family 12 member 3)
- SLC12A4 (solute carrier family 12 member 4)
- SLC12A5 (solute carrier family 12 member 5)
- SLC12A6 (solute carrier family 12 member 6)
- SLC12A7 (solute carrier family 12 member 7)
- SLC12A8 (solute carrier family 12 member 8)
- SLC12A9 (solute carrier family 12 member 9)
